Organism: Homo sapiens
Source: Enrichr library Rare Diseases GeneRIF Gene Lists
Set type: genes associated with a disease
Resource: https://www.ncbi.nlm.nih.gov/gene/about-generif

Genes (197):
UPB1 AASS B3GLCT NFU1 SLC12A3 MMADHC BTD KCNA1 HPD ACADS PON1 AMACR LIPT1 GLDC PSTPIP1 OPLAH PRODH RET HSD11B1 IVD AUH PHGDH ACOX1 GOT1 SLC26A4
ABCG8 GAMT SPINK1 CAPN5 SDHA SUCLG1 ELP1 MMUT CYP19A1 ACAD8 BCKDHB GABBR1 FBN1 NR3C1 D2HGDH GLUL SLC2A9 ECHS1 HMGCL OGDH DLST SLC22A6 LEP CBS SERAC1
BCHE COG6 ACAD9 NAGS TPMT ALDH5A1 CPS1 CTH ABCG5 DBT ASS1 MCEE GSS FERMT3 ACADVL HADHB GATM ALG12 MAOB UMPS DHTKD1 SLC22A12 ETFDH SLC25A1 SUOX
ACY1 SLC2A1 TH MCCC1 DNAJC12 AMT OPA3 CETP PCCB LMBRD1 SLC25A20 GCSH CFTR ALG11 ZMPSTE24 CD320 ABCB6 SLC7A7 ALDH6A1 ACADM ALDH4A1 SLC25A22 CRAT PTPRZ1 CRYAB
SLC25A15 HCFC1 DHFR FTCD TSC2 HEXB ACADSB SLC22A5 MMAB SVEP1 PAH ACAT1 KISS1R SLC6A5 MMAA SDHB PGK1 L2HGDH MTRR SI CPT1B SLC46A1 TPI1 FAH SLC7A9
PMM1 ABCC8 APRT KCNJ10 SLC26A3 SHC1 ASL CYP11B2 RAB27A IDH1 PMM2 PCCA COMMD5 PCBD1 PRPS1 SARDH PNPO ALG8 MBL2 HAL HGD SUGCT MPST GALK1 AGXT
OTC CPT2 GCDH ABCA12 SLC6A8 GALT SLC27A5 HADHA BAAT COG4 BCKDHA DDC SLC25A13 DGCR6 SUCLA2 ACSF3 CP MTHFR FXYD2 HSD17B10 MCCC2 RNU1-1 ACADL GPIHBP1 FMO3
ETHE1 AKT2 FLAD1 SCD AHCY SLC3A2 SLC13A3 PEPD ADSL HNF1B MMACHC HIBCH SLC7A11 DLD DMGDH MAT1A PKLR SLC26A2 CA2 S100B SLC30A2 ABCD4

Gene list: Inborn amino acid metabolism disorder
